STAM
Homo sapiens, miEAA, NPInter mature

microRNAs (23):
- hsa-miR-580-3p
- hsa-miR-3133
- hsa-miR-371a-3p
- hsa-miR-579-3p
- hsa-miR-543
- hsa-miR-186-3p
- hsa-miR-487b-3p
- hsa-miR-146a-3p
- hsa-miR-205-3p
- hsa-miR-3130-3p
- hsa-miR-188-3p
- hsa-miR-216a-3p
- hsa-miR-1292-5p
- hsa-miR-544b
- hsa-miR-657
- hsa-miR-1282
- hsa-miR-539-5p
- hsa-miR-3143
- hsa-miR-3125
- hsa-miR-203a-3p
- hsa-miR-142-3p
- hsa-miR-1185-5p
- hsa-miR-374b-3p
